Gene set: DMD
Species: Homo sapiens
Database: Harmonizome dataset Pathway Commons Protein-Protein Interactions
Description: dystrophin. The dystrophin gene is the largest gene found in nature, measuring 2.4 Mb. The gene was identified through a positional cloning approach, targeted at the isolation of the gene responsible for Duchenne (DMD) and Becker (BMD) Muscular Dystrophies. DMD is a recessive, fatal, X-linked disorder occurring at a frequency of about 1 in 3,500 new-born males. BMD is a milder allelic form. In general, DMD patients carry mutations which cause premature translation termination (nonsense or frame shift mutations), while in BMD patients dystrophin is reduced either in molecular weight (derived from in-frame deletions) or in expression level. The dystrophin gene is highly complex, containing at least eight independent, tissue-specific promoters and two polyA-addition sites. Furthermore, dystrophin RNA is differentially spliced, producing a range of different transcripts, encoding a large set of protein isoforms. Dystrophin (as encoded by the Dp427 transcripts) is a large, rod-like cytoskeletal protein which is found at the inner surface of muscle fibers. Dystrophin is part of the dystrophin-glycoprotein complex (DGC), which bridges the inner cytoskeleton (F-actin) and the extra-cellular matrix. [provided by RefSeq, Jul 2008] (NCBI Entrez Gene Database, 1756)
Link: http://www.ncbi.nlm.nih.gov/gene/1756
Set type: interacting protein
Association: protein-protein associations from low-throughput or high-throughput protein-protein interaction data
Measurement: association by data aggregation

Genes (348):
ACACA ACTA1 ACTB ACTBL2 ACTC1 ADRA1B AGA AHNAK AHSG ALB AMPD3 ANK2 ANXA2 AP1M1 AP4E1 APLP1 APOA1 APOA2 APOA4 APOC1 APOC2 APOC3 APOE APP AQP4
ARHGAP32 ARPC5 ARR3 ARRB1 ARRB2 ATM ATP2B1 ATP2B2 ATP2B3 ATP2B4 BACH2 BBC3 CABLES1 CACNA1A CACNA1B CACNA1C CACNA1D CACNA1E CACNA1I CACNA2D2 CACNA2D3 CACNB1 CACNB2 CACNB3 CACNB4
CACNG2 CACNG4 CADPS CADPS2 CALD1 CALM1 CAMTA1 CASK CATSPER1 CATSPER2 CATSPER3 CATSPER4 CATSPERB CATSPERD CATSPERG CAVIN1 CDC25A CDC45 CDCP1 CEP44 CFB CFD CFH CFL1 CHKB
CLCA2 CLIC2 CLTA CLTC CNGA1 CNGB1 CNOT1 CPNE8 CRB1 CROT CSN2 CST3 CTTN DAG1 DCC DCD DDB1 DERL1 DGKE DGKG DGKH DGKZ DHRS2 DICER1 DISC1
DLG1 DNAH3 DPY30 DRP2 DTNA DTNB EEF1A2 EIF3I EIF4B EXOC6 F2 F7 FASLG FASN FGA FKBP1B FLNA FN1 G3BP1 GABBR1 GARIN5B GCN1 GFAP GJC2 GRAP2
GSN H1-10 H1-2 H2AC13 H2AX H2BC17 H4C6 HBA2 HDLBP HNRNPA1 HNRNPH1 HNRNPU HP HPX HSPA1B HSPA5 HSPA7 HSPA8 HSPA9 HTR3A HTR3B HTR3C HTR3D IFT54 IGDCC4
IGHG1 IGKC INA ITGA2 ITGB5 ITIH1 ITPR1 ITPR2 ITPR3 JARID2 KCNJ12 KCNJ4 KCNMA1 KCTD3 KIAA0232 KIF2C KIF3A KLK3 KRT1 KRT10 KRT13 KRT14 KRT16 KRT19 KRT5
KRT6A KRT6B KRT8 KRT9 KTN1 LAT LDB3 LIMA1 MAP3K1 MAP3K5 MARK2 MCOLN1 MCOLN2 MCOLN3 MIA2 MPRIP MYH9 MYL4 MYL6 MYLK3 MYO1C NCOA3 NDUFS1 NEDD4 NFX1
NLRC4 NOLC1 NOP10 NOS1 NPHS1 NPM1 NUCLEOLIN OBSL1 OR2T6 OR3A2 OR8D2 ORAI1 P2RX1 PALB2 PCDH1 PCED1B PDE4B PDZRN4 PEG3 PF4V1 PGM5 PHC3 PIK3C2A PIK3R2 PKM
PLA1A PLA2G4F PLAG1 POLR1A POLR1C POLR1E POLR1G POLR2E POTEKP PPBP PPIA PPM1A PPM1B PRMT5 PRSS1 PRSS3 PTCH2 QTRT2 RANBP2 RANBP3 RBM10 RESF1 RGS3 RLF ROCK1
RPL22 RPL3 RPL6 RPL7A RPS2 RPS8 RYR1 RYR2 RYR3 S100A9 SACS SAG SCAF1 SCN5A SCRIB SCYL2 SERPING1 SETX SF3B2 SGCZ SGO2 SH3BP5 SLA2 SLC1A5 SLC25A13
SLC9A8 SNRPD1 SNTA1 SNTB1 SNTB2 SNTG1 SNTG2 SNX27 SORBS3 SPAST SPATA31A7 SPIN1 SRI ST13 STIM1 STK38 STK38L STXBP5 TCOF1 TERF1 TERF2 THRAP3 TIAM1 TLN2 TMOD3
TMPO TPCN1 TPCN2 TRAPPC11 TRDN TRPA1 TRPC1 TRPC3 TRPC4 TRPC4AP TRPC5 TRPC6 TRPC7 TRPM1 TRPM2 TRPM3 TRPM6 TRPM7 TRPM8 TRPV1 TRPV2 TRPV3 TRPV4 TRPV5 TRPV6
TSC22D1 TTN TTPAL TTR TUBA1C TUBA3C TUBA4A TUBB UBA52 UBB UBC USP24 UTRN VIM WDR77 XRCC5 YES1 YWHAB YWHAG ZNF232 ZNF292 ZRANB2 ZYX
